Organism: Mus musculus
Source: Enrichr library MGI Mammalian Phenotype Level 4 2024
Set type: genes associated with a phenotype
Resource: http://www.informatics.jax.org/

Genes (45):
Foxj1, Rpgrip1l, Ptprs, Cul3, Prok2, Lrp2, Omp, Ebf3, Kif14, Ccdc39, Ccdc88a, Prokr2, Zfp423, Chmp1a, Fezf1, Klf7, Cit, Ncam1, Rora, Cdk5rap2, Foxg1, Wdfy3, Dscam, Id2, Ebf2,
Sema3a, Dlx5, Ranbp1, Cnga2, Emx2, Sox11, Kat6b, Nr2e1, Dmrta2, Chd7, Arx, Nek1, Top2b, Tubb2b, Hydin, Svbp, Matcap1, Hcn4, Ctnnb1, Shh

Gene set: Small Olfactory Bulb MP:0002741
